TM6SF1 (Homo sapiens): relations recorded in MSigDB transcription factor motif sets

TM6SF1 has its expression controlled by CEBPA; DDIT3; ELF1; HMGA1.